Gene set: increased triiodothyronine level
Species: Mus musculus (genes given as human orthologs)
Database: Harmonizome dataset MPO Gene-Phenotype Associations
Description: greater amount of a thyroid hormone that regulates growth and development, controls some metabolic processes and body temperature, and negatively regulates secretion of thyrotropin by the pituitary gland (Mammalian Phenotype Ontology, MP_0005474)
Link: http://www.informatics.jax.org/searches/Phat.cgi?id=MP:0005474
Set type: phenotype
Association: gene-phenotype associations from phenotyping studies of knockout mice
Measurement: association by various assays depending on phenotype

Genes (11):
AGRP, CPE, DIO1, DIO3, GPD2, NCOA1, SLC16A2, THRA, THRB, UCP1, VIPR2
